Disease: Malignant neoplasm of mouth
Species: Homo sapiens
Database: DisGeNET, curated associations
UMLS: C0153381
Class: Neoplastic Process

Associated genes (54):
- TP53 (tumor protein p53): score 0.60; CTD; 1 papers
- CDKN2B-AS1 (CDKN2B and CDKN2A antisense cis and trans regulatory RNA 1): score 0.42; CTD; 1 papers
- LAMC3 (laminin subunit gamma 3): score 0.41; CTD; 1 papers
- GPN1 (GPN-loop GTPase 1): score 0.41; CTD; 1 papers
- CLPTM1L (CLPTM1 like): score 0.41; CTD; 1 papers
- ADH1B (alcohol dehydrogenase 1B (class I), beta polypeptide): score 0.40; CTD; 1 papers
- CDKN2A (cyclin dependent kinase inhibitor 2A): score 0.40; CTD; 1 papers
- PIK3CA (phosphatidylinositol-4,5-bisphosphate 3-kinase catalytic subunit alpha): score 0.40; CTD; 1 papers
- PTGS2 (prostaglandin-endoperoxide synthase 2): score 0.40; CTD; 1 papers
- MGMT (O-6-methylguanine-DNA methyltransferase): score 0.35; CTD; 1 papers
- ADH1C (alcohol dehydrogenase 1C (class I), gamma polypeptide): score 0.34; CTD; 1 papers
- DSPP (dentin sialophosphoprotein): score 0.34; CTD; 1 papers
- HRAS (HRas proto-oncogene, GTPase): score 0.33; CTD; 1 papers
- IL18 (interleukin 18): score 0.33; CTD; 1 papers
- KRAS (KRas proto-oncogene, GTPase): score 0.33; CTD; 1 papers
- CCL2 (C-C motif chemokine ligand 2): score 0.33; CTD; 1 papers
- ICAM1 (intercellular adhesion molecule 1): score 0.32; CTD; 1 papers
- ANXA1 (annexin A1): score 0.31; CTD; 1 papers
- CRYAB (crystallin alpha B): score 0.31; CTD; 1 papers
- HMGCS2 (3-hydroxy-3-methylglutaryl-CoA synthase 2): score 0.31; CTD; 1 papers
- SOD2 (superoxide dismutase 2): score 0.31; CTD; 2 papers
- NDRG1 (N-myc downstream regulated 1): score 0.31; CTD; 1 papers
- ADH7 (alcohol dehydrogenase 7 (class IV), mu or sigma polypeptide): score 0.30; CTD; 1 papers
- ANXA2 (annexin A2): score 0.30; CTD; 1 papers
- ANXA5 (annexin A5): score 0.30; CTD; 1 papers
- ATP7B (ATPase copper transporting beta): score 0.30; CTD; 1 papers
- CYP1B1 (cytochrome P450 family 1 subfamily B member 1): score 0.30; CTD; 1 papers
- ENO1 (enolase 1): score 0.30; CTD; 1 papers
- FGA (fibrinogen alpha chain): score 0.30; CTD; 1 papers
- GAPDH (glyceraldehyde-3-phosphate dehydrogenase): score 0.30; CTD; 1 papers
- SFN (stratifin): score 0.30; CTD; 1 papers
- HOXA5 (homeobox A5): score 0.30; CTD; 1 papers
- HOXD10 (homeobox D10): score 0.30; CTD; 1 papers
- HOXD11 (homeobox D11): score 0.30; CTD; 1 papers
- HSPA8 (heat shock protein family A (Hsp70) member 8): score 0.30; CTD; 1 papers
- HSPB1 (heat shock protein family B (small) member 1): score 0.30; CTD; 1 papers
- KRT6B (keratin 6B): score 0.30; CTD; 1 papers
- LGALS7 (galectin 7): score 0.30; CTD; 1 papers
- MT1A (metallothionein 1A): score 0.30; CTD; 1 papers
- PGAM1 (phosphoglycerate mutase 1): score 0.30; CTD; 1 papers
- PPIA (peptidylprolyl isomerase A): score 0.30; CTD; 1 papers
- PTK2 (protein tyrosine kinase 2): score 0.30; CTD; 1 papers
- SERPINB3 (serpin family B member 3): score 0.30; CTD; 1 papers
- TIAM1 (TIAM Rac1 associated GEF 1): score 0.30; CTD; 1 papers
- TPI1 (triosephosphate isomerase 1): score 0.30; CTD; 1 papers
- TSC1 (TSC complex subunit 1): score 0.30; CTD; 1 papers
- TSC2 (TSC complex subunit 2): score 0.30; CTD; 1 papers
- UMPS (uridine monophosphate synthetase): score 0.30; CTD; 1 papers
- VDAC2 (voltage dependent anion channel 2): score 0.30; CTD; 1 papers
- NAMPT (nicotinamide phosphoribosyltransferase): score 0.30; CTD; 1 papers
- RACK1 (receptor for activated C kinase 1): score 0.30; CTD; 1 papers
- SIRT3 (sirtuin 3): score 0.30; CTD; 1 papers
- MRPL13 (mitochondrial ribosomal protein L13): score 0.30; CTD; 1 papers
- PRTFDC1 (phosphoribosyl transferase domain containing 1): score 0.30; CTD; 1 papers
